# GO0001594 trace amine receptor activity

Organism: Homo sapiens
Source: miEAA, miRWalk GO mature

microRNAs (2):
hsa-miR-181a-5p, hsa-miR-335-5p
